Disease: autosomal recessive dyskeratosis congenita 5
Species: Rattus norvegicus
Database: Alliance of Genome Resources disease annotations
Description: A dyskeratosis congenita that has material basis in an autosomal recessive mutation of the RTEL1 gene on chromosome 20q13.33.
Identifier: DOID:0070022
Synonyms: DKCB5
Parent terms: is a Autosomal Recessive Dyskeratosis Congenita
Evidence codes: IEA electronic annotation

Associated genes (1):
- Rtel1 (regulator of telomere elongation helicase 1): implicated via orthology, IEA based on RTEL1 (Hsa)
